# glycine-gated chloride ion channel activity

Organism: Sus scrofa
Source: Gene Ontology annotations
Aspect: molecular function
Evidence codes: IEA electronic annotation

Enables the transmembrane transfer of a chloride ion by a channel that opens when glycine has been bound by the channel complex or one of its constituent parts.

Genes annotated directly (2):
- GLRA3 (glycine receptor alpha 3): enables, IEA
- GLRA2 (glycine receptor alpha 2): enables, IEA

Identifier: GO:0022852
Parent terms: is a chloride channel activity; is a transmitter-gated monoatomic ion channel activity; is a ligand-gated monoatomic anion channel activity
